Organism: Mus musculus
Source: Gene Ontology annotations
Aspect: molecular function
Evidence codes: IBA biological aspect of ancestor; IDA direct assay; IEA electronic annotation; IMP mutant phenotype; ISO sequence orthology; TAS traceable author statement

Genes annotated directly (4):
- Aanat: enables, IDA PMID:7545952
- Nat2: enables, IMP PMID:12815365; IDA PMID:15872051; IDA PMID:7545952; IEA; 2 more
- Nat1 (N-acetyl transferase 1): enables, TAS PMID:1513324; IDA PMID:7545952; TAS PMID:7545952; IEA; 2 more
- Nat3: enables, IEA; IBA; ISO

GO term: arylamine N-acetyltransferase activity
Catalysis of the reaction: acetyl-CoA + an arylamine = CoA + an N-acetylarylamine.
Identifier: GO:0004060
Parent terms: is a N-acetyltransferase activity
